Organism: Homo sapiens
Source: Harmonizome dataset DisGeNET Gene-Phenotype Associations
Set type: phenotype
Association: gene-phenotype associations curated from genetic association studies
Measurement: genetic association by data aggregation from genome-wide association and other genetic association studies

Genes (20):
DSP, KANK2, HRAS, JUP, DSC2, LPAR6, KRT25, SKIC2, PKP1, EFNB1, KRT74, GAN, MPLKIP, LIPH, TGM3, CCDC47, KRT71, ATP7A, PADI3, SKIC3

Gene list: Wooly Hair
Link: https://www.disgenet.org/browser/0/1/0/C3502073
